ARID3C (AT-rich interaction domain 3C)
Homo sapiens, ChEA3 tissue library, osteoblast

Content: genes co-expressed with the factor in samples of this tissue

Co-expressed genes (300):
CNPY4, ZMIZ1, ABCB6, ID2, DISP1, SLC9A3P3, RSL24D1P5, RPL29P24, FMOD, CCT7P1, CIC, RP11-404G16.2, CD81, PIGG, UNKL, IQSEC1, ZDHHC1, MADD, TENT5C, TRIM60P18, CROT, ULK1, THEM5, IGFBP5, PNMA1,
ABCC1, FAM90A20, RP3-468K18.5, THBD, GNRH2, ALDH3A2, GPD1, ALDH3A1, FXYD1, RDH10, STXBP6, LAMB2, CPA1, NAXD, KLF4, SKI, CHADL, AOC2, CNNM4, KDM6B, HTRA1, CYP3A7-CYP3A51P, PABPC1P7, CYB561D1, ZFP36L1,
LRRC56, RARA, CELF6, BOC, ZNF607, TBC1D9B, CTSD, ACKR3, TTC9, PPP1R3F, ST6GALNAC2, PCDH12, SLIT3, PRRC2B, ZNF302, SLC27A3, ZNF404, MEGF9, RSPO2, ZDHHC14, COL14A1, ADCY2, PDCL3P4, TAS2R5, ASIC3,
PIP4K2B, FMNL2, AC093838.4, DCST2, ZFTA, ADAMTSL4, HGSNAT, NPR2, STRCP1, PDIA2, HDAC4, ACRBP, TFAMP1, NPNT, ZNF503, ABCC2, RAB11FIP3, RPL7P50, RPL10P15, PHF2, RP11-529F4.1, NIPAL2, OS9, P4HA3, TREX2,
RCBTB2, CHPT1, ZNF592, RCC1L, ANO8, PTPRA, NXF1, TESK1, BRD2, METRNL, ADAMTSL5, UNC119B, C2CD4D, WLS, JUN, DNAJC14, KIRREL1, ZNF204P, RP4-581O6.1, FXYD4, COL8A2, PTGES3P1, RP11-106M3.2, TLR5, RP11-864G5.1,
OR7E117P, FGF18, CDK5RAP2, CHRD, CPZ, EMP1, FGF17, FAAH2, RP3-395C13.1, ACAP3, LYZL1, PLXNA2, PDZD4, FGF7, RIMKLBP1, ATG9A, SGK2, CH507-152C13.3, PRSS51, HLF, PLPP3, GOLGA8M, ZNF384, RP11-389O22.4, ZNF212,
RP11-1275J23.3, GFOD3P, DIP2A, RP11-244K5.6, PSAT1P3, TEX22, ADAMTS13, PRX, FHIP2B, HTRA3, RP11-106M3.5, RPL5P30, CPO, ASPRV1, SCGB2A1, PGAP3, RAMP1, HSPA1L, SESN3, OVOL1, CYP4F60P, TIMP2, RP11-544A12.5, IGFBP4, TSPAN3,
MSL1, C3orf22, DUSP6, KNDC1, TCF7L2, GPR78, ZMYND12, SPRY2, POGLUT3, ECRG4, RP11-644F5.15, ANKFY1, BEGAIN, C15orf62, SLC23A2, RFX2, CREBBP, MOB3C, RP11-242D8.2, OSGIN2, RP5-966M1.6, CDC50B, BMP2, KLHDC9, GMNC,
GLIS2, SNX33, PRDM2, ZCCHC2, RP11-152F13.10, TNXB, MC1R, GCLM, FZD8, COL1A1, EPHX1, SDHDP6, DGCR2, MFAP4, CERS2, PSAP, TMEM100, RASSF2, SLC38A4, TOR1AIP1, PDE8B, CTXN2, AUTS2, TUBBP6, LGR5,
LTBP4, GPAT3, JAKMIP3, CCDC121, SYBU, LRRC75B, TM9SF4, ABCF3, TMEM184B, ACSBG2, TMEM79, KRT87P, IFNAR1, WNT9A, CYBRD1, MTNR1B, STIMATE, C22orf23, LRRN4CL, AC063976.1, NR1D1, CAMK2N1, GPRASP1, RPL36P18, C1orf162,
CMYA5, KIF7, MAN2A2, MYO5B, SLC23A3, ARHGEF10, ABL1, CRMP1, THRB, PDLIM1P2, AGAP1, PAN2, LAPTM4A, PRSS42P, RUNX1, SGCB, SUSD6, AKR1C1, RBSN, IGSF8, NTRK1, RP11-561N12.5, MCL1, AC093162.5, COQ8B,
AHCYL1, TRBV29OR9-2, NMBR, DEGS2, LSMEM2, SIRT3, LY75, CBX6, LRP1, SLC12A7, RP11-310H4.6, DOK6, ZNF704, PTGS2, KHNYN, RP11-91P24.3, ABCA2, GPATCH8, LAMP1, GPR20, HEMK2, NKAIN1, SERP2, IQCN, RTKN
